Organism: Mus musculus
Source: Mouse Genome Informatics, Mammalian Phenotype annotations of single-gene genotypes

Genes whose perturbation gives this phenotype (3):
- Carm1 (coactivator-associated arginine methyltransferase 1): Carm1<m9Bei>/Carm1<m9Bei> PMID:35736367
- Fgfr2 (fibroblast growth factor receptor 2): Fgfr2<tm3Dsn>/Fgfr2<tm3Dsn> PMID:16687131
- Smg9 (SMG9 nonsense mediated mRNA decay factor): Smg9<tm1b(EUCOMM)Wtsi>/Smg9<tm1b(EUCOMM)Wtsi>

Phenotype: heart left atrium hypoplasia
decrease in the number of normal cells in normal arrangement in the heart left atrium, typically resulting in decreased size
Identifier: MP:0010647
Synonyms: hypoplastic left atrium
Parent terms: is a heart atrium hypoplasia; is a decreased heart left atrium size
